Organism: Macaca mulatta
Source: Gene Ontology annotations
Aspect: biological process
Evidence codes: IEA electronic annotation

Genes annotated directly: involved in, IEA (5):
- A0A1D5QH92
- CFLAR (CASP8 and FADD like apoptosis regulator)
- HDGFL2 (HDGF like 2)
- MSTN (myostatin)
- MYOD1 (myogenic differentiation 1)

Further genes annotated to more specific terms (7):
AKIRIN1, ANXA1, CD81, CD9, IGF1, PTGFRN, TMEM182

GO term: skeletal muscle tissue regeneration
The regrowth of skeletal muscle tissue to repair injured or damaged muscle fibers in the postnatal stage.
Identifier: GO:0043403
Parent terms: is a tissue regeneration
Child terms with annotated genes: skeletal muscle satellite cell maintenance involved in skeletal muscle regeneration (1); myoblast migration involved in skeletal muscle regeneration (3); myotube differentiation involved in skeletal muscle regeneration (4)
